# alternative respiration

Organism: Aspergillus nidulans FGSC A4
Source: Gene Ontology annotations
Aspect: biological process
Evidence codes: IBA biological aspect of ancestor

Alternative respiration pathway consumes oxygen, oxidizes NADH to NAD+ and generates water. During electron flow, proton motive force is diminished resulting in fewer molecules of ATP compared to cytochrome pathway. The pathway is found in plants, algae and some protozoa.

Genes annotated directly (1):
- alxA: involved in, IBA

Identifier: GO:0010230
Parent terms: is a aerobic respiration
